sucrose transport
Dictyostelium discoideum, Gene Ontology annotations

The directed movement of sucrose into, out of or within a cell, or between cells by means of some agent such as a transporter or pore. Sucrose is the disaccharide fructofuranosyl-glucopyranoside.

Identifier: GO:0015770
Parent terms: is a disaccharide transport
Aspect: biological process
Evidence codes: IEA electronic annotation

Genes annotated directly (2):
- DDB_G0276801 (hypothetical protein): involved in, IEA
- DDB_G0267582 (hypothetical protein): involved in, IEA
